Organism: Homo sapiens
Source: DISEASES (Jensen lab), knowledge channel; confidence from 1 to 5

Genes annotated directly: confidence 5, MedlinePlus (4):
- RAB18 (RAB18, member RAS oncogene family)
- RAB3GAP1 (RAB3 GTPase activating protein catalytic subunit 1)
- RAB3GAP2 (RAB3 GTPase activating non-catalytic protein subunit 2)
- TBC1D20 (TBC1 domain family member 20)

Term: Martsolf syndrome 1
A syndrome characterized by intellectual deficit, congenital cataract, and hypogonadotropic hypogonadism that has material basis in homozygous or compound heterozygous mutation in RAB3GAP2 on chromosome 1q41.
Identifier: DOID:0111586
Synonyms: MARTS1
Parent terms: is a Martsolf Syndrome
